# GOBP_CHOLESTEROL_IMPORT

Organism: Homo sapiens
Source: MSigDB 2026.2.Hs, GO biological process

cholesterol import

Members (12):
ADIPOQ, APOA1, APOA2, APOC3, CD36, LAMTOR1, LDLR, MPO, PLA2G2A, SCARB1, STARD4, STARD5

Exact source: GO:0070508
